vagus nerve
Mus musculus, Alliance of Genome Resources curated wild-type expression

Identifier: EMAPA:37797
Parent terms: is a cranial nerve
Child terms with annotated genes: vagal nerve trunk (22)
Aspect: anatomical structure

Genes expressed here (15):
- Adcyap1 (adenylate cyclase activating polypeptide 1): (TS19, RNA in situ) PMID:9729410
- Cdh2 (cadherin 2): (TS20, immunohistochemistry) PMID:9240562
- Cyp17a1 (cytochrome P450, family 17, subfamily a, polypeptide 1): (TS26, immunohistochemistry) PMID:7588260
- En1 (engrailed 1): (TS24, immunohistochemistry) PMID:19940436; (TS20, immunohistochemistry) PMID:19940436
- Ephb2 (Eph receptor B2): (TS19, immunohistochemistry) PMID:8134103; (TS20, immunohistochemistry) PMID:8134103
- Eya1 (EYA transcriptional coactivator and phosphatase 1): (TS19, RNA in situ) PMID:9006082; (TS20, RNA in situ) PMID:9006082
- Eya2 (EYA transcriptional coactivator and phosphatase 2): (TS20, RNA in situ) PMID:9006082; (TS19, RNA in situ) PMID:9006082
- Gsk3b (glycogen synthase kinase 3 beta): (TS22, immunohistochemistry) PMID:12065620
- Mga (MAX gene associated): (TS20, knock-in reporter) PMID:29066359
- Nefm (neurofilament, medium polypeptide): (TS23, immunohistochemistry) PMID:10615402; (TS20, immunohistochemistry) PMID:21925156; 4 more
- Postn (periostin, osteoblast specific factor): (TS21, immunohistochemistry) PMID:18040074; (TS24, immunohistochemistry) PMID:18040074; 2 more
- Ptprg (protein tyrosine phosphatase receptor type G): (TS22, knock-in reporter) PMID:16782895
- Ptprj (protein tyrosine phosphatase receptor type J): (TS19, RNA in situ) PMID:9823776
- Tubb3 (tubulin, beta 3 class III): (TS27, immunohistochemistry) PMID:29192291; (TS20, immunohistochemistry) PMID:29192291; 1 more
- Uchl1 (ubiquitin carboxy-terminal hydrolase L1): (TS26, immunohistochemistry) PMID:18040074

Further genes annotated to more specific terms (20):
Alk, Fyn, Lyn, Lck, Nefh, Pcgf1, Fgr, Dnajb5, Cntn2, Avil, Map3k12, Racgap1, Slk, Nrp1, Hck, Mtus2, Yes1, Src, Blk, Cracd
